Nephrolithiasis
Homo sapiens, Harmonizome dataset DISEASES Experimental Gene-Disease Association Evidence Scores 2025

Formation of stones in the KIDNEY. (Experimental Factor Ontology, EFO_0004253)

Set type: disease
Association: gene-disease associations by integrating evidence from experimental studies
Measurement: genetic association by data aggregation from genome-wide association and other genetic association studies

Genes (160):
CLDN14, MORC3, CHAF1B, ALPL, RAP1GAP, NBPF3, RGS14, PRELID1, SLC34A1, MXD3, NSD1, F12, PFN3, DBN1, GRK6, LMAN2, PRR7, RAB24, DGKH, AKAP11, HIBADH, MINDY4, AQP1, GHRHR, CYP24A1,
BCAS1, PFDN4, TBX4, BCAS3, TBX2, RSPH14, RAB36, GNAZ, ATG16L1, SAG, DGKD, PDILT, UMOD, GP2, ACSM2A, ACSM5, USP40, SLC22A2, IGF2R, SLC22A1, SLC22A3, KRTCAP3, NRBP1, ZNF512, IFT172,
FNDC4, GCKR, WDR72, CASR, CD86, KCNK5, SAYSD1, ARIH2, IP6K2, PRKAR2A, SLC25A20, UGT8, EPRS1, SLC30A10, POU2AF1, BTG4, PKD2, ABCG2, CSTA, DZIP1, KCNK16, CLDN10, KCNK17, SLC28A1, PDE8A,
TMEM174, TMEM171, FCHO2, POLR1C, SCNN1B, COG7, SCNN1G, GGA2, DUSP7, POC1A, RPL29, PTGS2, INMT, TMEM244, SAMD3, C9orf40, TRPM6, L3MBTL3, SIX5, OPA3, QPCTL, DMPK, EML2, FBXO46, GPR4,
SNRPD2, GIPR, TBPL1, TCF21, SLC41A1, NUCKS1, RAB29, SLC45A3, PM20D1, SIM1, ASCC3, GRIK2, RNF141, LIPJ, PLCB1, RNLS, AMPD3, ZNF469, ZFPM1, ZC3H18, CHAF1A, TMIGD2, MPND, YJU2, SHD,
SH3GL1, STAP2, FSD1, H2AC1, SLC17A4, H2BC1, SLC17A1, SCGN, CARMIL1, ANKRD6, UBE2J1, RRAGD, GABRR2, GLP1R, TRPV5, SOFU1, KEL, TRPV6, EPHB6, ADGRE5, DNAJB1, GIPC1, NDUFB7, PTGER1, TECR,
PKN1, DDX39A, TFAP2B, TFAP2D, GPN1, CCDC121, THADA, ZFP36L2, FBP1, AOPEP
